Structure: H1L.appa
Species: Caenorhabditis elegans
Database: Alliance of Genome Resources curated wild-type expression
Description: Anterior daughter cell of H1L.app, fuses into postembryonic large hypodermal syncytium hyp7.
Identifier: WBbt:0004654
Parent terms: is a hyp7 precursor cell

Genes expressed here (1):
- lon-3 (Cuticle collagen lon-3): (Nematoda Life Stage, in situ reporter) PMID:12019225
